Transcription factor: JUNB (JunB proto-oncogene, AP-1 transcription factor subunit)
Species: Homo sapiens
Database: ChEA3 tissue library, lymphatic
Content: genes co-expressed with the factor in samples of this tissue

Co-expressed genes (300):
CSRNP1 ZFP36 JUN DUSP1 IER2 FOSB PER1 NFKBIZ JUND PLK3 FOSL2 KLF9 SOCS3 BICD1P1 MCL1 GADD45B ATF3 EGR1 NR4A1 TAMALIN RP11-779O18.2 MYLIP NLRP3 KLF2 SERTAD1
CH507-42P11.8 SLC1A7 TSC22D3 ZFAND5 DUSP8 SBDSP1 TSPYL2 KLF4 PHF1 NFIL3 DUSP5 ZFP36L2 FBLN7 CALY ERF TIPARP PTGER4 METRNL CTD-2576F9.1 ARID5A RP11-693N9.2 PDZD4 THBD DOK5 MOB2
KCNK7 CXCL2 NR4A3 UBC IFRD1 RALGDS RNF139 DUSP2 CFD RTP5 ATP1A2 RP11-309L24.6 CCN3 APOLD1 SBDS SORBS1 PPP1R15B STING1 KLF11 SPEG ADAMTS1 DPT RP11-408P14.1 ZNF331 MYOC
CITED2 ID4 HEXIM1 RIPPLY2 PPP1R15A MT1M RP11-481H12.1 EMP1 JPH2 IMPDH1P10 CRYAB CCDC3 PDLIM3 CNN1 RNF122 TRIB1 WNT1 SELP SLC2A3 MYOCD CSDC2 SOD3 ACKR3 GOLGA6L4 MGP
RASL12 TGFB3 CH25H CMTM3 MIDN ASTL RPL31P47 OMD CASQ2 SCARA5 HSPB8 TUBAL3 HMGCLL1 NTRK3 MFAP4 PLN THRA C1QTNF1 OSR2 CTB-50E14.5 IL6 DAB1 KCNS2 TPM2 HCG4P5
ECM2 PI16 TNFSF12 CACNA1I MT-CYB RGCC OGN AOC3 PRELP HPSE2 PI15 LMX1A PLAC9 ACTG2 MT1A HOXC12 FZD7 MT-CO3 CBX7 EIF4A3 DCAF12L2 OXGR1 RPS9 SLC25A1P1 TNXB
METTL24 ANGPTL1 ZDHHC20P1 PBXIP1 PTGS2 DES PNRC1 TBX21 CRTAP CPXM2 ST8SIA6 C11orf96 AQP1 CCL8 HABP4 COLGALT2 HAPLN2 AC004985.12 WNT10B MFAP5 EDIL3 ADAM33 PHYHIP DBNDD2 NPAS4
NFKBIA PNCK TNFAIP3 DNAJC18 TMOD1 CPE AC108448.2 CHSY1 GASK1A MAOB HTR2A FMOD CHMP1B RRAD GLT8D2 NEXN SYNDIG1 LHFPL6 SMOC2 TULP2 FXYD1 PNMA3 CCN5 POFUT2 MYLK
FAM131B TENT5B THBS4 HSPB3 RBM24 OR2B11 AREG CDC37L1 SFRP1 TMEM47 CLEC3B SELE MEDAG IRAG1 KLF6 PDZRN3 SYNGAP1 PODN DDIT3 FILIP1L PIK3IP1 KCNMB1 RPE65 DMRT3 RP11-335F8.2
ITIH5 CDKN1A FAM180B YPEL5 TNMD TMEM35A LMOD1 SELENOW NTN1 SRF MLF1 RTL5 SLC25A25 KDM6B RCAN1 EMD LYRM9 MXRA8 SCN3B ANGPTL5 HSPB7 MYLKP1 RP11-475C16.1 PCOLCE2 MYH11
HBEGF RPL9P31 DASS-161H22.6 CRLF1 SSH1 ACTA2 SLC25A47 PPP1R12B MMP28 TRBV10-1 NR1H2 SLC26A10P SLMAP TMEM244 GNAL SOX15 PNMA1 SRSF7 ITGA7 SMARCD3 ATF4 SBSPON SGCA GRM2 ROBO3
CSF3 SPARCL1 DSTN MMP23B HCG4 DNAJB5 PDZRN4 MRPL10 ALKAL2 CROCCP1 EGFL8 APCDD1 CXCL14 LGI3 IGFBP6 GSN PKD1P1 CDC50B CTSK CAMK2G SYNM ITPKC CAP2 HIGD1AP11 RERG
